Macropinocytic cup
Homo sapiens, Enrichr library Jensen COMPARTMENTS

Set type: proteins located in a subcellular compartment
Resource: http://compartments.jensenlab.org/

Genes (28):
AKT1, AKTIP, ANXA7, BTK, CEP70, CTBP1, EEA1, EGF, FGF7, LAMP1, MYO1A, MYO1B, MYO1D, MYO1E, MYO1F, NF1, PLCD1, PLEK, RAB20, RAB21, RAB5A, RAB7A, SERPINE2, SNX1, SNX18,
SNX33, SNX5, SNX9
